Organism: Homo sapiens
Source: Probes & Drugs

Targets (4):
- KMT2A (lysine methyltransferase 2A): biochemical pActivity 5.3
- MEN1 (menin 1): biochemical pActivity 5.3
- RORC (RAR related orphan receptor C): biochemical pActivity 4.45
- SMN1 (survival of motor neuron 1, telomeric): biochemical pActivity 5.45

Compound: PD231200
